Organism: Drosophila melanogaster
Source: FlyEnrichr library GO Biological Process 2018
Set type: genes annotated to a Gene Ontology biological process

Genes (17):
Pten, aop, Pburs, gish, Akap200, ds, CG31687, stan, Mlp84B, CG15283, Vang, fwd, CG10068, Mks1, CG11438, hwt, baz

Gene set: regulation of establishment of planar polarity (GO:0090175)
